Compound: GSK-LSD1
Species: Homo sapiens
Database: Probes & Drugs

Targets (6):
- HTR1B (5-hydroxytryptamine receptor 1B): biochemical pActivity 5.3
- HTR2A (5-hydroxytryptamine receptor 2A): biochemical pActivity 4.8
- KDM1A (lysine demethylase 1A): inhibitor; biochemical pActivity 7.8
- MAOB (monoamine oxidase B): biochemical pActivity 4.4
- SLC6A2 (solute carrier family 6 member 2): biochemical pActivity 4.6
- SLC6A4 (solute carrier family 6 member 4): biochemical pActivity 5.7
